tetraamelia syndrome 1
Danio rerio, Alliance of Genome Resources disease annotations

A tetraamelia syndrome characterized by complete limb agenesis without defects of scapulae or clavicles that has material basis in homozygous or compound heterozygous mutation in WNT3 on chromosome 17q21.31-q21.32.

Identifier: DOID:0112192
Synonyms: TETAMS1; Tetra-Amelia Autosomal Recessive; Tetraamelia, Autosomal Recessive; tetra-amelia syndrome 1; tetraamelia syndrome, autosomal recessive; WNT3-RELATED CONDITION
Parent terms: is a autosomal recessive disease; is a tetraamelia syndrome
Evidence codes: IEA electronic annotation

Associated genes (1):
- wnt3 (wingless-type MMTV integration site family, member 3): implicated via orthology, IEA based on WNT3 (Hsa)
